Organism: Homo sapiens
Source: Alliance of Genome Resources disease annotations
Evidence codes: IAGP association of genotype and phenotype

Associated genes (1):
- DHX30 (DExH-box helicase 30): implicated, IAGP

Disease: neurodevelopmental disorder with variable motor and speech impairment
An autosomal dominant intellectual developmental disorder characterized by delayed psychomotor development and hypotonia apparent from early infancy, resulting in feeding difficulties, ataxic gait or inability to walk, delayed or absent speech development, and impaired intellectual development that has material basis in heterozygous mutation in the DHX30 gene on chromosome 3p21.
Identifier: DOID:0070756
Synonyms: DHX30-RELATED CONDITION; NEDMIAL
Parent terms: is a autosomal dominant intellectual developmental disorder; is a language disorder
